Sall2 (spalt like transcription factor 2)
Mus musculus, TFLink, small-scale evidence

Targets (2):
- Bax (BCL2-associated X protein): inferred by curator [TRRUST]; PMID 29087512, 21362508
- Cdkn1a (cyclin dependent kinase inhibitor 1A): inferred by curator [TRRUST]; PMID 29087512, 21362508, 15082782
